# INTERFERON ALFA-2B

Organism: Homo sapiens
Source: Harmonizome dataset DGIdb Drug Targets 2026
Set type: drug
Association: protein-drug associations by data aggregation and curation
Measurement: association by data aggregation

Genes (14):
- ITPA (inosine triphosphatase)
- EIF2AK2 (eukaryotic translation initiation factor 2 alpha kinase 2)
- FTO (FTO alpha-ketoglutarate dependent dioxygenase)
- IFNAR2 (interferon alpha and beta receptor subunit 2)
- IFNL4 (interferon lambda 4 (gene/pseudogene))
- IFNAR1 (interferon alpha and beta receptor subunit 1)
- IL18 (interleukin 18)
- IFNG (interferon gamma)
- IFNA2 (interferon alpha 2)
- TGFB1 (transforming growth factor beta 1)
- IL6 (interleukin 6)
- BAX (BCL2 associated X, apoptosis regulator)
- CSF2 (colony stimulating factor 2)
- TP53 (tumor protein p53)

Link: https://dgidb.org/results?searchType=drug&searchTerms=INTERFERON ALFA-2B
